# regulation of intestinal epithelial structure maintenance

Organism: Rattus norvegicus
Source: Gene Ontology annotations
Aspect: biological process
Evidence codes: ISO sequence orthology; ISS sequence or structural similarity

Any process that modulates the rate, frequency, or extent of intestinal epithelial structure maintenance, a tissue homeostatic process required for the maintenance of the structure of the intestinal epithelium.

Genes annotated directly (1):
- Neurod1 (neuronal differentiation 1): involved in, ISS; ISO

Further genes annotated to more specific terms (1):
Slc22a5

Identifier: GO:0060730
Parent terms: is a regulation of digestive system process
Regulates: regulates intestinal epithelial structure maintenance
Child terms with annotated genes: positive regulation of intestinal epithelial structure maintenance (1)
